GO term: positive regulation of actin filament polymerization
Species: Caenorhabditis elegans
Database: Gene Ontology annotations
Description: Any process that activates or increases the frequency, rate or extent of actin polymerization.
Identifier: GO:0030838
Synonyms: positive regulation of actin polymerization; up regulation of actin filament polymerization; up-regulation of actin filament polymerization; upregulation of actin filament polymerization
Parent terms: is a regulation of actin filament polymerization; is a positive regulation of protein polymerization; is a positive regulation of cytoskeleton organization; is a positive regulation of supramolecular fiber organization
Regulates: positively regulates actin filament polymerization
Aspect: biological process
Evidence codes: IBA biological aspect of ancestor; IDA direct assay

Genes annotated directly (3):
- cas-2 (C-CAP/cofactor C-like domain-containing protein): involved in, IDA PMID:23672398
- daam-1 (FH2 domain-containing protein): involved in, IBA
- F53E2.2 (Actin-depolymerizing factor 1): involved in, IDA PMID:11901171
